Organism: Homo sapiens
Source: RegNetwork

Targets (14):
- CCNH (cyclin H)
- CDKN1A (cyclin dependent kinase inhibitor 1A)
- GTF2H1 (general transcription factor IIH subunit 1)
- CELF1 (CUGBP Elav-like family member 1)
- SMN1 (survival of motor neuron 1, telomeric)
- VIM (vimentin)
- TLE1 (TLE family member 1, transcriptional corepressor)
- CHD3 (chromodomain helicase DNA binding protein 3)
- MYOC (myocilin)
- PUF60 (poly(U) binding splicing factor 60)
- MYC (MYC proto-oncogene, bHLH transcription factor)
- AIMP2 (aminoacyl tRNA synthetase complex interacting multifunctional protein 2)
- IMMT (inner membrane mitochondrial protein)
- CRMP1 (collapsin response mediator protein 1)

Regulator: FUBP1 (far upstream element binding protein 1)
